# olfactory receptor activity

Organism: Caenorhabditis elegans
Source: Gene Ontology annotations
Aspect: molecular function
Evidence codes: IBA biological aspect of ancestor; IMP mutant phenotype

Combining with an odorant and transmitting the signal from one side of the membrane to the other to initiate a change in cell activity in response to detection of smell.

Genes annotated directly (1):
- sra-13 (Serpentine receptor class alpha-13): enables, IMP PMID:12736202; IBA

Genes annotated directly: enables, IBA (25):
- K11E4.6 (G_PROTEIN_RECEP_F1_2 domain-containing protein)
- sra-1 (Serpentine receptor class alpha-1)
- sra-10 (Serpentine receptor class alpha-10)
- sra-11 (Serpentine receptor class alpha-11)
- sra-12 (Serpentine receptor class alpha-12)
- sra-14 (G protein-coupled receptor)
- sra-2 (Serpentine receptor class alpha-2)
- sra-3 (Serpentine receptor class alpha-3)
- sra-32 (Serpentine receptor class alpha-32)
- sra-33 (Serpentine receptor class alpha-33)
- sra-34 (Serpentine receptor class alpha-34)
- sra-35 (Serpentine Receptor, class T)
- sra-36 (G_PROTEIN_RECEP_F1_2 domain-containing protein)
- sra-37 (G_PROTEIN_RECEP_F1_2 domain-containing protein)
- sra-38 (Serpentine Receptor, class A (alpha))
- sra-39 (Serpentine receptor class alpha-39)
- sra-4 (Serpentine receptor class alpha-4)
- sra-6 (Serpentine receptor class alpha-6)
- sra-7 (Serpentine receptor class alpha-7)
- sra-8 (Serpentine receptor class alpha-8)
- sra-9 (Serpentine receptor class alpha-9)
- srb-18 (Serpentine receptor class beta-18)
- srb-19 (G_PROTEIN_RECEP_F1_2 domain-containing protein)
- Y105C5B.8 (G protein-coupled receptor)
- Y57G11C.46 (Serpentine Receptor, class T)

Further genes annotated to more specific terms (160):
C03H5.7, C03H5.9, C06B3.1, C55A1.1, F10A3.12, F59A1.15, K05D4.9, K10C9.4, odr-10, R10E8.5, srx-97, str-1, str-101, str-102, str-103, str-106, str-108, str-109, str-111, str-112, str-113, str-114, str-115, str-116, str-118,
str-119, str-120, str-121, str-123, str-124, str-125, str-129, str-130, str-131, str-134, str-135, str-136, str-138, str-139, str-140, str-141, str-143, str-144, str-145, str-146, str-148, str-149, str-150, str-151, str-153,
str-154, str-155, str-156, str-158, str-159, str-160, str-161, str-162, str-163, str-164, str-165, str-166, str-168, str-169, str-170, str-171, str-172, str-173, str-174, str-175, str-177, str-178, str-180, str-181, str-182,
str-185, str-187, str-188, str-190, str-193, str-196, str-198, str-199, str-2, str-200, str-204, str-205, str-206, str-207, str-208, str-209, str-211, str-214, str-217, str-220, str-221, str-222, str-225, str-226, str-227,
str-228, str-229, str-230, str-231, str-232, str-233, str-236, str-238, str-240, str-243, str-244, str-245, str-246, str-247, str-248, str-249, str-250, str-252, str-253, str-254, str-255, str-256, str-257, str-258, str-260,
str-261, str-262, str-263, str-264, str-267, str-268, str-3, str-77, str-78, str-79, str-81, str-82, str-83, str-84, str-85, str-86, str-87, str-88, str-89, str-90, str-92, str-93, str-94, str-96, str-97,
str-99, T06C12.11, W08G11.5, Y19D10A.1, Y19D10A.2, Y37H2C.4, Y45G12C.10, Y45G12C.6, Y6E2A.1, Y9C9A.5

Identifier: GO:0004984
Synonyms: odorant receptor activity
Parent terms: is a transmembrane signaling receptor activity
Child terms with annotated genes: G protein-coupled olfactory receptor activity (160)
